# beta-ketothiolase deficiency

Organism: Mus musculus
Source: Alliance of Genome Resources disease annotations
Evidence codes: IEA electronic annotation

An amino acid metabolic disorder characterized by inability to process isoleucine and ketones, has symptom recurrent ketoacidotic attacks in infancy marked by vomiting, lethargy, dehydration, and seizures, and has material basis in mutation in the ACAT1 gene of chromosome 11q22.3 responsible for producing the ACAT1 enzyme in mitochondria, which processes isoleucine and ketones.

Associated genes (1):
- Acat1 (acetyl-Coenzyme A acetyltransferase 1): implicated via orthology, IEA based on ACAT1 (Hsa)

Identifier: DOID:14723
Synonyms: 2-alpha-methyl-3-hydroxybutyricacidemia; 2-methyl-3-hydroxybutyric acidemia; 2-methyl-3-hydroxybutyricacidemia; 3-alpha-ketothiolase deficiency; 3-Alpha-Ktd Deficiency; 3-Alpha-Oxothiolase Deficiency
Parent terms: is a autosomal recessive disease; is a amino acid metabolic disorder
